GO term: Seh1-associated complex
Species: Drosophila melanogaster
Database: Gene Ontology annotations
Description: A GTPase-activating protein (GAP) complex that regulates TORC1 signaling by interacting with the Rag GTPase. In S. cerevisiae the complex contains Seh1p, Sec13p, Npr2p, Npr3p, Iml1p, Mtc5p, Rtc1p, and Sea4p.
Identifier: GO:0035859
Synonyms: GATOR complex; SEA complex
Parent terms: is a protein-containing complex
Child terms with annotated genes: GATOR2 complex (6); GATOR1 complex (3)
Aspect: cellular component
Evidence codes: IBA biological aspect of ancestor; IDA direct assay; IEA electronic annotation; ISS sequence or structural similarity

Genes annotated directly (8):
- Iml1 (Increased minichromosome loss 1): part of, IDA PMID:27166823; ISS PMID:21454883
- mio (missing oocyte): part of, IDA PMID:27166823; ISS PMID:21454883
- Nprl2 (Nitrogen permease regulator-like 2): part of, IDA PMID:27166823; ISS PMID:21454883
- Nprl3 (Nitrogen permease regulator-like 3): part of, IDA PMID:27166823; ISS PMID:21454883
- Nup44A (Nucleoporin at 44A): part of, IDA PMID:27166823; ISS; IBA
- Sec13 (Secretory 13): part of, IDA PMID:27166823; ISS
- Wdr24 (WD repeat domain 24): part of, IDA PMID:27166823; ISS PMID:21454883
- Wdr59 (WD repeat domain 59): part of, IDA PMID:27166823; IBA; IEA; ISS PMID:21454883
